Organism: Homo sapiens
Source: Orphanet rare diseases and associated genes

Associated genes (1):
- IRF7 (interferon regulatory factor 7): candidate gene tested, (not yet assessed) PMID:25814066

Disease: Predisposition to severe viral infection due to IRF7 deficiency
A rare primary immunodeficiency characterized by a severe, potentially life-threatening course of influenza A infection with acute respiratory distress. Production of type I and III interferons in response to influenza virus is very low, while other immunological abnormalities are absent and no further unusual viral infections occur.
Identifier: ORPHA:574918
Parent terms: is a Primary immunodeficiency with predisposition to severe viral infection
